Organism: Homo sapiens
Source: Enrichr library DepMap CRISPR GeneDependency CellLines 2023
Set type: genes whose CRISPR knockout reduces the fitness of a cancer cell line
Resource: https://depmap.org/

Genes (682):
AARD, AARS2, ABHD11, ABHD17A, ABRAXAS1, ACAD9, ACD, ACVRL1, ADAM11, ADAT3, ADCY3, ADRM1, AFF4, AIFM1, AJM1, AKTIP, ALG10B, ALG12, ALG5, ALG8, ALPG, AMBRA1, ANKRD11, ANKRD49, ANKRD52,
AOC2, AP1B1, AP1M1, APEX2, API5, ARF1, ARHGEF5, ARID1A, ARID4B, ARL4D, ARMC10, ARPP19, ASB16, ASH1L, ATAD2, ATAD3A, ATP13A1, ATP23, ATP2B1, ATP5MC1, ATP5MG, ATP5PO, ATXN10, AURKAIP1, B3GAT3,
B4GALT7, B4GAT1, BARD1, BAZ1B, BBLN, BCAR1, BCL2, BCL2L2, BCS1L, BORCS8, BRCA2, BRMS1, BTAF1, BTBD7, C10orf95, C16orf90, C17orf58, C18ORF21, C19orf25, C1orf35, C1QBP, C8orf33, C9orf78, CACNA1G, CALCB,
CAND1, CAPN9, CCDC12, CCDC137, CCNC, CD2BP2, CD300C, CDIN1, CDK10, CDK6, CDKN2AIP, CDS2, CENPF, CENPO, CENPP, CENPU, CENPX, CEP43, CEP85, CEPT1, CHAD, CHD1, CHD8, CHTF18, CHTF8,
CIP2A, CIRSR, CKS2, CLK2, CLUH, CNIH4, CNOT2, CNOT7, CNOT9, CNPY2, COA7, COASY, COG2, COG4, COP1, CORO1C, COX11, COX15, COX6B1, CPOX, CRAMP1, CRK, CTBP2, CTC1, CTDNEP1,
CWF19L1, CXADR, CXCL2, CYB561D1, CYBA, DCAF15, DCP2, DCUN1D1, DDA1, DDI2, DDX28, DENND10, DENND2C, DHX35, DICER1, DIDO1, DMAC1, DMRTB1, DNAAF5, DOLK, DOLPP1, DOT1L, DPH1, DPM1, DPM2,
DPM3, DPY30, DROSHA, DSCC1, DSTN, DYNC1LI2, DYNLT4, EDC4, EED, EEF1A1, EEFSEC, EFNA3, EGFR, EIF1AY, EIF3K, EIF3L, EIF4H, ELOF1, ENG, EP300, ERCC1, ERCC6L, ERCC6L2, ESPN, EXOC2,
EXOC8, EXTL3, FAAP100, FAF2, FAM171A2, FAM25A, FAM50A, FANCD2, FANCI, FANCL, FARS2, FASN, FBLIM1, FBXO8, FBXW7, FCGR1A, FERMT2, FIBCD1, FNDC10, FOSL1, FRAT2, FURIN, GAB2, GAREM2, GATA3,
GATAD1, GCN1, GCSH, GET1, GET4, GFM1, GGT1, GID8, GLI1, GLRX3, GLRX5, GNAI3, GNL1, GOLGA3, GPAA1, GPATCH1, GRAP, GSTM3, GSTM4, GTSE1, GTSF1, H2AC25, H2BC14, H4C1, H4C4,
H4C7, HAND1, HAND2, HAP1, HAPLN2, HAPSTR1, HASPIN, HCN2, HEATR3, HEATR5B, HELZ, HEMK2, HERC1, HERC2, HEXIM1, HID1, HIGD2A, HLA-A, HNRNPA2B1, HNRNPF, HNRNPR, HPR, HS1BP3, HSD17B10, HSPA14,
HUS1, ICMT, IGF1R, IGFALS, IL17C, IMMT, IMPDH2, INHBE, INPP5B, INTS4, IRS1, IRS2, ISL1, ITGB1, JMJD6, JUN, KATNB1, KBTBD2, KDM5A, KDM8, KIAA2013, KIF15, KIF2B, KLHL12, KLRC2,
KMT2A, KMT2B, KMT2D, KNTC1, KPNA2, KRT31, KRT8, KRTAP10-5, KRTAP10-9, KRTAP21-1, KRTAP5-1, KRTAP9-6, LAGE3, LAMTOR1, LAMTOR4, LARP7, LARS2, LCE1B, LCE1F, LCE2C, LCN15, LCN6, LDB1, LGALS3BP, LIAS,
LIG1, LIG4, LIN37, LMNA, LMNB1, LMTK1, LSM1, LSM12, LSM14A, MAEA, MAF1, MAFG, MAP3K1, MATR3, MBIP, MBLAC1, MBTD1, MBTPS2, MCMBP, MCRIP1, MDM2, MDM4, MED13L, MEN1, MEPE,
MESD, METTL1, MIB2, MICOS10, MIPEP, MIX23, MMP23B, MORF4L1, MPDU1, MPO, MPRIP, MPV17, MRM2, MRM3, MRPL12, MRPL14, MRPL17, MRPL18, MRPL20, MRPL22, MRPL24, MRPL28, MRPL44, MRPL46, MRPL47,
MRPL48, MRPL50, MRPL51, MRPL54, MRPS17, MRPS18B, MRPS2, MRPS25, MRPS26, MRPS31, MRPS6, MRPS7, MTIF2, MTMR4, MTRF1L, MUC20, MXRA7, MYBL2, MYCBPAP, MYDGF, MYSM1, NAA30, NAA38, NAALADL1, NADK,
NAF1, NARS2, NCKAP1, NCOR1, NDE1, NDUFA1, NDUFA10, NDUFA13, NDUFA2, NDUFA3, NDUFA8, NDUFAF3, NDUFAF4, NDUFB1, NDUFB4, NDUFB5, NDUFB8, NDUFS1, NDUFS2, NDUFS7, NDUFV1, NEO1, NFE2L1, NFE2L3, NFKBIA,
NGLY1, NIPAL2, NME2, NOA1, NONO, NOTUM, NPEPPS, NPM1, NQO1, NR2C2AP, NRBF2, NRDC, NSMCE1, NSMCE4A, NSUN5, NUDCD2, NUDT16L1, NUP188, NUP58, NXT1, OGA, ORC3, ORMDL3, OTUD5, P2RY2,
PALB2, PARP1, PARS2, PCM1, PDCD5, PDCD6, PDCL, PDE12, PDE6G, PER2, PEX1, PGAP2, PGLS, PHF12, PHF6, PHOX2A, PIGB, PIGC, PIGH, PIGL, PIGO, PIGU, PIGV, PIGW, PIK3CA,
PIM3, PINX1, PNKP, POLE3, POLE4, POLG, POLQ, POLR1G, POM121, POT1, PPIH, PPM1D, PPM1G, PPME1, PPP6C, PQBP1, PRDM10, PRKCE, PRMT7, PRR30, PRRC2C, PSG3, PSME3, PSRC1, PSTK,
PTBP1, PTGES3, PTK2, PTP4A2, PTRHD1, PUM2, PUM3, QRSL1, RAB10, RAB43, RAB6A, RABIF, RAD51B, RANBP1, RANBP3, RANBP9, RARS2, RBM33, RBM34, RCC1L, RELA, RER1, REXO2, RFWD3, RGP1,
RHBDF1, RIF1, RNASEH2A, RNASEH2C, RNASEK, RNF168, RNF40, RPL13A, RPL15, RPL21, RPL23A, RPL35A, RPL36A, RPL6, RPL7L1, RPP25L, RPS10, RPS2, RPS6KC1, RPSA, RRAGA, RRAGC, RRN3, RRP36, RSAD1,
RSRC2, RTTN, SAFB, SAMD4B, SAP130, SAR1A, SCAF1, SCRN2, SELENOO, SEPHS2, SEPSECS, SGO2, SH3BP5L, SHC1, SHOC2, SINHCAF, SIRT7, SLC25A10, SLC25A26, SLC25A28, SLC25A29, SLC25A38, SLC30A9, SLC35B2, SLC38A2,
SLC39A9, SLC4A1AP, SLX4, SMARCA4, SMG1, SMIM7, SMS, SNRPA, SNRPD3, SNX17, SOFU1, SP1, SPAG5, SPECC1L, SPRR1A, SPRR1B, SPTAN1, SRD5A3, SREK1, SRRD, SRRM2, SRSF9, SSBP1, STAG2, STARD7,
STEAP3, STN1, STRIP1, STT3A, STUB1, SUMO2, SURF4, SUSD4, SUZ12, SWSAP1, SYNCRIP, TACC3, TADA3, TAF13, TAF1D, TAX1BP3, TCERG1, TDP2, TEDC1, TEDC2, TEKT4, TEN1, TERT, THAP5, THOC6,
TIPARP, TLN1, TMEM214, TMEM242, TMPO, TNNI1, TOMM70, TPRKB, TRAF2, TRIM28, TRIM61, TRIP12, TRIP13, TRMT6, TRMT61A, TSC22D2, TSEN34, TSPAN31, TUBB2B, TUBB4B, TUBD1, TUBE1, TUFM, TWNK, TXNRD1,
UBAP2L, UBE2F, UBE2H, UBE2J2, UBE2O, UBE2S, UBE2T, UBE2V1, UBE2Z, UBE3D, UBR5, UCN, UNC50, UQCC3, UQCRB, USE1, USF1, USH1G, USP17L10, USP32, UTP14A, VCF2, VCL, VCPIP1, VMA21,
VOPP1, VPS16, VPS29, VPS39, VPS52, VPS53, VPS54, WARS2, WBP4, WDR26, WDR36, WDR48, WDR70, WRAP73, WSB2, XRCC2, XRCC4, XYLT2, YAP1, ZBTB18, ZBTB2, ZC3HC1, ZCCHC7, ZNF511, ZNF593,
ZNF622, ZNF658, ZNF714, ZNHIT1, ZSWIM8, ZWILCH, ZZZ3

Gene list: NB69
